Organism: Rattus norvegicus
Source: Gene Ontology annotations
Aspect: cellular component
Evidence codes: IBA biological aspect of ancestor; IEA electronic annotation; ISO sequence orthology; ISS sequence or structural similarity; TAS traceable author statement

Genes annotated directly (5):
- Gpaa1 (glycosylphosphatidylinositol anchor attachment 1): part of, TAS PMID:10702226; IEA; IBA; ISO
- Pigk (phosphatidylinositol glycan anchor biosynthesis, class K): part of, IEA; ISO
- Pigs (phosphatidylinositol glycan anchor biosynthesis, class S): part of, IEA; ISS; IBA; ISO
- Pigt (phosphatidylinositol glycan anchor biosynthesis, class T): part of, IEA; IBA; ISO
- Pigu (phosphatidylinositol glycan anchor biosynthesis, class U): part of, IEA; ISS; IBA; ISO

GO term: GPI-anchor transamidase complex
An enzyme complex which in humans and yeast consists of at least five proteins; for example, the complex contains GAA1, GPI8, PIG-S, PIG-U, and PIG-T in human, and Gaa1p, Gab1p, Gpi8p, Gpi16p, and Gpi17p in yeast. Catalyzes the posttranslational attachment of the carboxy-terminus of a precursor protein to a GPI-anchor.
Identifier: GO:0042765
Synonyms: GPIT complex
Parent terms: is a caspase complex; is a membrane protein complex; is a endoplasmic reticulum protein-containing complex; is a transferase complex; part of endoplasmic reticulum membrane
